KMS20
Homo sapiens, Harmonizome dataset DepMap CRISPR Gene Dependency

cell line derived from haematopoietic_and_lymphoid_tissue (Cancer Cell Line Encyclopedia)

Link: https://depmap.org/portal/cell_line/ACH-000426
Set type: cell line
Association: gene-cell line associations by sensitivity of cell line to gene knockdown
Measurement: relative cell proliferation

Genes (1444):
TGDS, LARGE1, ALPP, MLLT10, CD74, UHMK1, IRF1, SKOR2, CPEB4, IL19, XBP1, NECAP2, PSMB9, PRKAA1, BCAM, USP22, UNC79, CIITA, NAGK, ABAT, ITLN2, SHROOM2, ZNF518B, HNRNPAB, ZNF296,
SLFN11, UBL4A, IGFBP5, ATXN7, CBX6, FCGR3A, CCL3L3, POLB, XIAP, HERPUD1, MIER3, CISD1, RIMKLA, FBXL17, CD70, RFXAP, TG, NKD1, AFF4, PFKP, BMP10, ZBTB37, ANKS1B, RNF19B, ME2,
ARAF, CRTAP, FRMPD4, C3, SLC45A4, RERG, KIR2DL4, LSM14B, CYP24A1, PTGER2, GMCL1, GOLGA7, FCRL1, TOGARAM1, IGDCC3, BCL3, DFFB, AGTRAP, TSPYL1, BAZ2A, SORCS2, CACNA2D3, RELB, ROCK1, TMEM223,
CCNO, LRRTM1, BCKDK, PPP1R37, FUNDC2, ZNF683, PRKCD, TRIML1, GCFC2, FSD1, GOT1, GCH1, MAGED2, OR2K2, RGS2, BDKRB2, CCDC71L, CRISPLD2, POMK, PRR14, SLC35F2, IER5, ZMYM4, POPDC2, FCGR2B,
LMO4, UBL7, GRXCR2, PRDM1, TDRD5, MMEL1, SWSAP1, KAT2B, HMG20B, ASCL4, TOR1AIP1, PCGF5, KRT32, ALDH1A3, FBXL12, PSMD10, MAGEA12, NCOA3, TNFRSF6B, BICRA, CYP11A1, MS4A7, TBC1D26, KBTBD6, OSGIN1,
EID3, FAM43B, MFAP2, C11orf58, TBC1D12, INPP1, SYCN, CRB1, ZDHHC5, AIM2, BCOR, STK17B, CD38, KCNJ3, KCNQ4, CCDC117, METTL24, RBP5, HOMEZ, RCC2, MBD2, TLR3, ZNF792, TCF3, CFAP184,
NUDT16, FBXO4, MEF2C, MINDY1, ZNF419, SCN4B, NBPF3, STK17A, NFKB2, CDH13, TMEM86A, SPA17, CHD7, DKK1, NICOL1, CFAP141, HDAC8, JPH1, LETMD1, CERCAM, KLHDC3, ARFGEF3, HLA-F, SERHL2, THYN1,
BEST1, CEACAM16, ATCAY, NNMT, SLC30A4, KRT77, ETV3, CD1D, NIBAN3, PROCR, NECTIN2, ST8SIA4, NT5E, IFNA6, PIM2, SEMA3C, ZFAT, HIPK3, TRIM34, C19orf47, CFAP126, GTSF1, TLE3, LMOD2, TXNDC11,
ARHGAP45, DNAJC7, BTN3A1, NR1I3, RFPL4B, CRH, CCR10, PRKAB1, LBP, GADD45B, APOC1, FMO3, SCAI, SMPD1, GBA1, IKBKB, MMP9, SPACA1, LRIG1, DIPK1C, LIAT1, VKORC1, MXD4, XCL1, AADAC,
ENTREP3, CTSC, GRIA1, B2M, SYBU, AK7, ZDHHC15, GAD1, LHX4, SLC25A11, C1orf226, POU2AF1, IL6R, KLHL6, SHCBP1L, CFAP119, QSOX1, ADH1B, FBXW4, HOXB7, CCDC120, EMC10, KRT80, RENBP, TMLHE,
C11orf91, FN1, EMILIN2, FKBP7, IRS1, NPTX2, CASP9, KIF1C, FGFBP3, ZNF785, PTK6, IFRD2, CLINT1, GJA5, ERN1, GDPD2, VRK3, IKZF1, EMSY, S100A2, PRR15, SNPH, PIGM, CNGA4, HLA-A,
SRXN1, HBEGF, CDK2AP2, CPLANE2, GPS2, R3HDM4, MAST4, TAGLN3, ANXA11, PLXNA1, C11orf71, RETREG2, HSPA6, MPZL1, THBD, BCL2, LTC4S, HYAL1, FAM161A, ZEB1, CHODL, EIF4G3, FOXC1, PANX1, TOMM40L,
MS4A4A, CRIP1, BFSP2, ST18, ZCCHC24, CAVIN1, TMEM219, GABRR1, PGF, OTUD1, HES2, RNF152, SELP, ZC3H7B, CBLN2, FAM76B, TRMT61B, CCDC33, DHRS7, APOBEC3B, H1-4, APRT, COL4A6, DUSP3, SMPX,
NT5DC3, B9D2, KLK15, IL9, ACAN, UBALD2, NUDT3, PDZRN3, RIPPLY1, UCK2, MOSMO, NRGN, TCF15, PURA, KLHL42, RHEBL1, RASD2, TMSB15A, NAAA, TSPAN18, ARGFX, AMDHD1, WNT7B, CAMK1D, ALG12,
TGM4, DDIT3, PRDM14, CFAP263, C19orf38, DCAF10, UPP2, SMAD7, GALNT10, MASP2, CCNL2, SKIL, MMP26, TNFRSF14, CCND2, ATP1A4, GBP4, HSD3B1, KRABD2, TUBA3C, ING4, SLC4A1AP, FCER1G, DNAJC30, ENOX1,
MOK, JAKMIP2, ITIH6, CXCL3, EID2, SMYD2, AIG1, PLAU, SLC7A14, TMEM161B, PNMA1, ZSWIM7, FEM1B, TNFRSF17, GALT, MED13L, OAZ1, APOL1, LIPC, VRTN, GPR101, PNRC1, PYHIN1, KRT9, HINT3,
SLC22A1, C12orf57, SACK1F, AP1M1, ZSWIM1, SELE, TINAGL1, XTBD1, ZBBX, MNT, CMKLR1, CCR6, AP1B1, TP53INP2, ABCF3, SLC46A2, DUSP9, OR13H1, PLIN2, SNX18, DYNLRB2, PLCL1, CXCL13, PGLYRP4, FCRL5,
HCST, ARMCX2, LSS, OR8B8, ARMC2, TBC1D2, HTR3C, IL20, NEU4, IRF4, FAM81B, EVX1, ADD2, HROB, SH2D1B, NPM2, KRTAP19-1, CCM2, BCKDHB, SERPINA3, TMED5, SERTAD2, PRDX1, MRGPRX4, PNOC,
DAZAP2, TXNDC5, TMEM154, KMO, FUCA1, FAM120C, POPDC1, HOXB9, RNF125, AEN, CYP11B2, TAPBP, IL17RC, FSCN3, SLC5A3, RNF214, HOXC13, HNRNPH2, DUSP22, GATD3, SORBS2, DPH7, C1orf56, FMNL3, IL22RA1,
CTF1, SLIT1, GPA33, SIRT1, ZMYND19, PNPLA1, ACTN4, TLNRD1, SRCIN1, LDLR, ADPRS, IL10, C1QTNF1, PLBD1, ABLIM1, APOC2, GPR37, TCF19, EEF1AKMT2, CLMB, ABL2, IER2, TCEAL8, FAM209B, SIRT7,
SHROOM4, WFDC11, STYXL2, AMHR2, L3HYPDH, CD5L, SAMD15, NWD2, CCL3, LAMTOR5, REX1BD, H4C3, ADRB1, BARX1, FOXA2, ATP5MK, TRANK1, ZNF843, NALF2, CYP2A13, COL3A1, FCSK, CSKMT, OXSR1, SCFD2,
HLA-DRB5, SOWAHD, S100A12, NID2, HOXB6, NDUFS6, ITGAL, CES4A, OR52M1, MYO16, SGPP1, STRA6, ZNF264, FCRL6, KDM5C, TSTD2, CACUL1, FCRL4, DDRGK1, CIMIP2A, EPM2AIP1, DEDD, KCNG1, MOG, IAH1,
SMAD9, TEX26, TRAF4, LURAP1L, YWHAB, ROPN1, WIPF2, SETD7, SRARP, RFPL2, TUBAL3, SLC14A1, MORF4L1, COMMD8, ENPP1, POU4F2, MESP1, IGFBP4, FGFRL1, SFT2D3, CATSPERG, SCRN1, SCARF1, ARHGAP31, PRIMA1,
CEACAM3, TTC19, TTC39C, LDOC1, BRICD5, PIRT, DSC2, TNFRSF10D, RRAD, PIP4P1, LIME1, MRFAP1, ZNF714, SCGB1D2, TMEM231, CFB, ADGRE2, UBASH3B, FBLN5, DUSP15, CREG1, PDGFA, NEU3, RUSC1, PPP5C,
MAGEB17, HS6ST3, SAC3D1, CREBBP, APOC4, VCPKMT, C11orf86, SHE, GAPVD1, DENND11, PHEX, MAGEC3, SUV39H1, KRIT1, DHRS2, NTF3, CELA3A, MOS, DNAH10, IWS1, CYP2S1, LEMD3, PSMA8, FAHD1, PSMF1,
WAS, FUS, TMEM238, SSX1, SHISA6, RAB39B, IL33, GRB14, MYCBP, ZNF519, FABP7, INO80D, PARP12, OR4D1, GLS, KRTAP11-1, ATOH8, SRD5A3, NPW, SIAE, NOXA1, USP4, GRIN2A, SLC22A7, ZNF75D,
KCNK3, MSRB1, LAYN, MAGEB6, INPP5E, C3orf80, PLXDC1, ALDH16A1, LAMB3, GIP, REG4, HLA-E, KLK4, RUNX3, PABPC4, ABHD15, OTOF, PODXL2, GLIPR1L1, OR4A16, UBE2K, DEAF1, PLXNA2, GABRE, TMEM97,
DNAAF5, CST7, DHX32, H1-3, BRINP1, DUSP8, ASB11, IRX4, KRTAP12-4, SUFU, IL27, ZNF202, MEGF11, ENPP7, POU4F3, GNPTG, FCRL3, DDC, GPX3, GNA11, CATSPER4, FBXO40, SPMAP1, ZNF425, AP3B2,
FAXC, NAGPA, HDAC1, LAIR1, AKR1C2, C6orf141, CD40, MMUT, SPIN1, SHISAL2B, PRELID3A, DNAJA2, ROM1, GORASP1, OPRD1, IL27RA, PPM1M, SCNN1G, KCNK12, EXOC3L2, KCNH4, VEPH1, CHI3L1, ACAP1, NME3,
BHLHE41, SH3GL1, SPINT3, RLN2, HNRNPD, RAG1, NCOA5, CLTCL1, NHSL1, RFXANK, MBNL1, ZNF98, CDCA3, ATF6B, ALG3, PFN2, ATN1, CITED1, TRIM41, LBX1, LYRM2, ZNF260, CCR8, MTNR1A, ATXN2L,
TWF2, SOCS1, ADM, SUCLG2, CARHSP1, SFTPD, EPHB4, MPP7, KDM1A, H1-8, FAM111B, WHAMM, NKAIN4, SMCO2, PAFAH1B3, CDC25A, SLC15A4, ELOA2, MYCL, THAP3, MAGEE1, PMM1, TEX14, TMPRSS3, MRI1,
RBM5, GLB1, BBS4, ULK1, PPP2R2C, MYL3, AFTPH, SGK1, SELENOW, CD164, GJB7, MEGF6, CACNB2, IL6, SWI5, SLC5A4, HLA-DQB1, SIK3, B4GALT2, ACP6, APAF1, TRIM69, LCE3A, MANBA, BOK,
ARMC3, TNFRSF12A, RASGEF1C, TLE6, CCKBR, SP1, TMEM106A, KRTAP12-3, MC3R, PHC3, CCSER2, SLAMF8, LYPD4, KIAA0586, ALOX12, HEY2, RAB23, WASHC3, GRIK5, NT5C2, HNF1B, C2orf80, MAS1, PNPLA7, PYDC1,
TAC4, VSTM4, ACBD6, TMC6, ACMSD, KBTBD7, TTPAL, ASPHD1, OPCML, ELAVL4, SLC1A4, KRTAP5-5, DPM1, CST5, DPF3, LRRC26, SCP2, PHLDA3, CDS1, TGIF2LX, SLC33A1, FBXO7, VASH2, AQP10, PSMB8,
ACE, CLCN5, TCF12, MASP1, CD34, ST3GAL5, GRIN2B, SUMF1, OR5H14, ABCD3, FAM131C, UBXN2B, L3MBTL3, KALRN, LRRC8E, AAMDC, D2HGDH, SELENOS, CYBB, USP50, HNRNPR, TMEM254, SCARA3, DUSP19, HSD17B8,
ICAM2, OR1F1, OR56B4, MUC20, SNX20, A1CF, OR2J2, CPNE6, IFT70B, ATP2C1, HOXA11, F13B, TAFA5, ESM1, RELL2, CEACAM6, SERPINA6, RNF26, GSTK1, A2M, TCHH, SLC13A1, TRAT1, FEV, VGLL4,
HTR3A, CA6, HTR3D, MANSC1, RIN3, RFTN2, BTBD16, KCTD14, HILPDA, HSD3B7, PDCD6, SLC27A2, CAPN7, DEUP1, ADARB2, ZIC5, VPS4B, MRGPRX3, ZC3H14, CDC42SE2, ROBO3, CT47B1, CNPY2, MANF, CBFB,
CDCP1, CCDC51, MTNAP1, CATSPERQ, HP1BP3, DACT3, TMEM64, CRYBA1, TMPPE, SPAG4, USP2, MUTYH, PLEKHJ1, MTA2, CYP1A1, EFCAB12, IL1RAP, MAGEF1, PCIF1, PARP10, ITGA4, MAP1B, RMND5A, ANP32E, FAM110B,
RIMS4, SIMC1, RAB5IF, TAC3, ALOX5, KMT2A, FLT4, VSX1, CISD3, FXYD6, MT1M, TMEM179, LTAP1, TMEM135, KLHL27, LITAF, SREBF2, NUP42, VMO1, CPLANE1, CA5B, PSAPL1, DOCK6, FAM117A, CASD1,
PODXL, ZSCAN16, MPZL2, GLYAT, LAMC1, GRIN3B, RGMA, ZSWIM3, PLD1, GAP43, KLHL11, ZNF350, PAK6, TAS2R41, KCNMB1, SNX1, ADRA1A, TOR1B, PXMP4, PBOV1, KISS1R, NR4A3, MPC2, HLA-DPB1, ITGA6,
PROKR2, SYDE2, DHRS4, AP3S2, ARPP19, SAPCD2, ZNF506, CYP4F3, TBC1D1, SLC29A1, SETBP1, SNTB2, GPX1, EFEMP1, NUDT11, FAN1, SLC6A9, CYGB, FHIP1A, SNX33, ZNF460, CSHL1, FXYD2, NRN1, NLGN4X,
C10orf88, PLCXD2, DRD2, ASB9, ENPP3, NMRK2, MCCD1, TNNC1, PAGR1, IFT70A, THY1, BCL7B, HPDL, ATP6V1B1, FRK, PYGL, GRK3, RAB38, FURIN, FADS6, CPZ, CLEC2L, IQCN, CASP10, ALKBH7,
P3H4, MORC3, DUSP12, TMEM9B, CFAP221, GRPR, TSACC, ZNF414, PDCD10, SLC75A1, SLC25A47, YOD1, EML4, HNRNPDL, CFAP77, RSPH4A, TUSC2, SULT1A2, STIP1, PTGR3, EPC1, PHYKPL, PHF13, EEF1AKMT4, NXNL2,
PRAMEF14, PIWIL1, GFOD2, DDB2, TPRN, FAT1, KCNK6, SIAH2, KAT2A, CLCC1, SFR1, WSCD1, FCN1, ZMIZ2, TMEM63B, PPIAL4G, LILRB5, DPM3, THRB, SLC4A3, MANEAL, PTPRB, CEP43, PRAMEF4, SDHAF1,
METTL13, ZNF567, KPNA2, RGS5, C1QTNF9, OR9G1, NUDT16L1, TEK, ENSA, PABIR1, RARA, SLC35G1, NUDT9, COL4A2, METTL2A, HEXD, PIWIL2, DPYSL5, AKIRIN1, SOCS6, PATE3, CYRIB, RILP, TRMT13, ELOA,
FBXO41, SCNN1D, DPM2, SERP1, METRN, TCF7L1, TSEN15, TMEM65, ZNF92, ENTREP2, EN1, TH, S100A4, CUL4B, GNAO1, MSMB, ZXDA, ZNF771, KBTBD4, OR51B6, LILRA2, PDLIM1, CXXC4, TNNI3, RANBP3,
FBXL7, MIB1, CTNND2, POGLUT1, SAT1, C22orf23, ARHGAP44, SUPT20H, P2RY2, DCHS1, ZC3H7A, MT1HL1, HAVCR2, SOX17, ZNF776, OR2W3, FGF13, GCNT1, UBE2Q1, GLMP, SLC6A4, EIF4E3, GARIN1A, JUNB, PCDH15,
HEYL, INSIG1, OTUD6A, S100A16, C10orf67, APOA1, FOXK1, STOML1, PLEKHH2, LGALS1, TPBG, TNS1, ACD, SPCS1, MMP11, MPPED1, ANO10, CIMAP1D, SLC41A3, ACTL6B, DEFA6, ZNF214, MYL4, USP30, CBLC,
ZNF273, C2orf72, AP1M2, CPN1, RGCC, CERK, FBLN2, DAPK3, BTBD1, NCKAP5L, SH3D19, CCDC175, IGFBP2, SIGLEC7, CCIN, RPS6KA3, CDKN1C, MACROH2A2, TPRG1L, LRRN1, CBY3, FASTK, ZCCHC12, SLC36A3, JAK1,
WDR44, ADIPOQ, ACOT6, HNRNPA0, NUDT12, ARG2, NMUR2, ZNF280B, STRC, FYRD1, CCL1, DFFA, SHFL, PIMREG, CHGA, SERTM1, FGD5, IL18, ESYT1, ATXN2, RASSF4, DVL1, RALBP1, OR4K17, TRIM47,
HYAL2, STX10, MBLAC2, GALM, ZBTB38, SPO11, BST2, SLC16A1, COL14A1, CASP1, ZMYND8, ENO3, KBTBD11, LRRC74A, IQUB, DHRS7B, KCNMB3, LIN54, WFIKKN1, UBA7, SPINT1, SIRT6, RFWD3, SLC26A9, USP51,
SCN2B, IRGQ, MANBAL, GLTP, HEATR4, ENTPD2, MTURN, MEX3D, CHKA, AWAT1, CACNG4, PRRX1, NLRP10, BOLA3, MAMDC4, DHX58, DOK2, ERC2, XPO4, MBD6, MEN1, PLAC9, H3C1, OTUD5, HECTD3,
NPM3, SLC20A1, H4C1, DCUN1D1, DEFA5, BOLL, ABHD10, POTEH, CCDC177, CNIH4, PDS5A, VSIG2, VAX2, FBXO27, MRPS30, MOCOS, KLHL25, DLL1, PHLDB1, NAPEPLD, EIF3L, MYO1B, ANKEF1, RAB6B, ZNF467,
FAM199X, ID4, ASB1, THSD7A, SCP2D1, MLLT3, HRCT1, ITPK1, MUC1, PSMB10, PPCDC, CLPX, EPHA1, MGARP, UBE4B, RBM15, CDH11, BRCA2, DCANP1, DET1, OPHN1, OAZ2, ZBTB7C, TIE1, IGFBP6,
MTMR11, MESP2, CRELD1, SLC6A11, H3C4, IQCF5, FGF11, CLDN19, STK16, PTRHD1, BCDIN3D, PDZRN4, CPLX1, LMNB1, RBKS, UCHL5, PLSCR5, TMEM200C, CALCA, COG4, MPLKIP, HOXC4, INVS, OR52N1, KDR,
TTBK2, CCL20, FBXO22, GJD2, SESN3, ZDHHC23, ISX, FCHSD1, SLC38A8, XKR7, GPRIN2, DERL2, NIT1, OR2T27, RGS16, DDX60L, LYPD1, HECTD1, F11R, PIF1, TCTN2, HRH3, PCDHB6, MB21D2, USP17L13,
PCDHB1, IDS, G6PC3, ACRBP, TADA2B, DNAJC1, LY6G5C, KDM7A, STPG4, STING1, FILIP1, RGS8, KIFC3, PRR4, ATF3, PLXNA4, OR52E6, POTEE, PFN4, IFT43, S1PR3, TCEAL4, MMP21, OR2M5, AIF1L,
GGA2, REPIN1, CCDC34, DAND5, FADD, PENK, TRIM46, SUPT7L, S100B, DUOX1, MEAF6, EDA2R, APBA2, VIT, KCNC1, CABIN1, OR4N2, PSME3, TMEM151A
